# inviable spheroid vegetative cell

Organism: Schizosaccharomyces pombe
Source: PomBase single-locus phenotype annotations

A cell morphology phenotype in which a vegetatively growing cell is inviable, and shaped in the form of a spheroid. In spheroid cells, there is much less difference between the long and short axes of the cell than in wild type. Spheroid cells may shorter than normal, with approximately the same diameter as normal, or they may be enlarged.

Genes whose perturbation gives this phenotype (19):
- ags1 (cell wall alpha-1,3-glucan synthase Ags1): mok1-664 (amino_acid_mutation, Not assayed or wild type, microscopy) PMID:16420355
- cam2 (myosin I light chain Cam2): cam2delta (deletion, cell growth assay) PMID:21693583
- clc1 (clathrin light chain Clc1): clc1delta (deletion, microscopy) PMID:23977061
- etp1 (monooxygenase-ferredoxin fusion protein): etp1delta (deletion, microscopy) PMID:23697806
- gpi18 (dolichyl-phosphate-mannose--glycolipid alpha-mannosyltransferase PIGV): gpi18delta (deletion, microscopy) PMID:23697806
- hsp90 (Hsp90 chaperone): hsp90-G84C (amino_acid_mutation, Not assayed or wild type, microscopy) PMID:7813446
- ost4 (oligosaccharyltransferase subunit Ost4): ost4delta (deletion, microscopy) PMID:23697806
- pss1 (heat shock protein Pss1): pss1delta (deletion, microscopy) PMID:9524252
- rga2 (putative Rho-type GTPase-activating protein Rga2): rga2+ (wild_type, Overexpression, microscopy) PMID:11737264
- rga3 (Rho-type GTPase-activating protein Rga3): rga3+ (wild_type, Overexpression, microscopy) PMID:11737264
- rga5 (Rho-type GTPase-activating protein Rga5): rga5+ (wild_type, Overexpression, microscopy) PMID:11737264
- rga6 (Rho-type GTPase-activating protein Rga6): rga6+ (wild_type, Overexpression, microscopy) PMID:11737264
- rho1 (Rho family GTPase Rho1): rho1delta (deletion, microscopy) PMID:9491802; rho1-G15V (amino_acid_mutation, Overexpression, microscopy) PMID:9372443
- skb1 (protein arginine N-methyltransferase Skb1): skb1+ (wild_type, Overexpression, microscopy) PMID:25009287
- skb15 (p21-activated protein kinase inhibitor Skb15): skb15+ (wild_type, Overexpression, microscopy) PMID:11389855
- slf1 (protein Slf1): slf1+ (wild_type, Overexpression, microscopy) PMID:25009287
- sog2 (leucine-rich repeat protein Sog2): sog2delta (deletion, microscopy) PMID:23394829
- tor2 (TORC1 serine/threonine protein kinase Tor2): tor2-L2048S (amino_acid_mutation, Not assayed or wild type, microscopy) PMID:22084378
- vrg4 (GDP-mannose transporter Vrg4): vrg4delta (deletion, microscopy) PMID:27587357

Further genes annotated to more specific terms (53):
arg82, atm1, bgs1, bgs3, cka1, cwg2, dri1, dys1, fol1, fol2, ggt1, ghs2, hsp10, kcs1, knh1, krp1, mcp60, mdm34, met7, mmf1, mnn9, mob2, mor2, mtm1, nak1,
not1, orb6, paa1, pdi1, pep3, pmo25, pob1, pop8, psu1, rga4, rho2, rot1, rpe1, rpl2501, rpn9, sec59, sen2, shk1, smi1, SPOM_SPAC4H3.09, SPOM_SPAC806.06C, tip41, tnr3, tor1, tti2,
ucp7, urh2, ypt5

Identifier: FYPO:0002482
Synonyms: inviable rounded vegetative cell; inviable spheroid cell; inviable spheroid cell during vegetative growth; lethal; spheroid vegetative cell; spheroid inviable cell
Parent terms: is a spheroid vegetative cell; is a inviable vegetative cell with abnormal cell morphology; is a inviable vegetative cell with abnormal cell shape
Child terms with annotated genes: inviable normal volume spheroid vegetative cell (48); inviable swollen spheroid vegetative cell (4); inviable after spore germination, without cell division, spheroid cell (1); inviable spherical vegetative cell (9)
